Organism: Homo sapiens
Source: Harmonizome dataset Klijn et al., Nat. Biotechnol., 2015 Cell Line Gene Mutation Profiles
Set type: cell line
Association: gene-cell line associations by mutation of gene in cell line
Measurement: single nucleotide polymorphism by microarray

Genes (319):
KDM4B, UNC45A, PRDM11, FN1, SPIDR, RC3H2, PLD1, HSPG2, TAF1L, HOXA2, KSR1, NFIX, PDK1, ZNF182, KIF4B, BICD2, ATP7B, MYD88, GEMIN4, PDZD4, CAND1, CDC6, ARID5B, GOLGA3, TAF3,
TBC1D2, SLC5A6, STK11, RHOT1, PRKAA2, MTCL1, AFTPH, SERINC4, NUFIP1, ABCA1, ANO10, RPAP3, VIPAS39, EPS15L1, ADGRE5, PROS1, NUP155, SAFB2, ZNFX1, MMP15, GRIPAP1, ARID2, PHLDB1, SERINC3, ZNF606,
SCLT1, STT3B, PML, BARD1, AP1G1, VIT, KMT2B, MAPKBP1, FAM43B, ANK2, FANCI, MASP2, PRICKLE3, TBX20, CFAP300, HS3ST6, CEP97, PSIP1, EPHX2, FAT1, SPG7, FAAP24, KIF17, IPO9, GAS2L3,
NOL7, DDX31, NOTCH1, DHRS2, MARK1, PLA2G4A, USP35, PPARD, SYF2, IPO11, OBSL1, SEMA3E, LONRF2, SMG9, MAP1S, AAR2, TM9SF4, SUPV3L1, CELSR3, ZDHHC11, DHX40, PCDHGB6, LZTS3, RDM1, TNFRSF19,
DNMT3A, PPP2R3C, AKAP3, CDC42EP5, PCLO, ATXN7, ZNF226, SLC17A5, USP28, LRRTM4, KIAA1549, SEPTIN11, CEP152, LIG1, DUSP7, TBC1D9, TRAF6, CORO7, PASK, FAM120A, BCR, POGLUT2, KRAS, KIF23, TTC28,
GTPBP10, EFNA1, TEX15, TOP2B, TNNT1, LGALS8, JAKMIP1, ATF7IP, ATM, PAPOLB, CCDC88A, R3HDM2, OTUD6B, MYLIP, MAN2A1, CARNMT1, TARBP1, EAPP, TTN, TIMM22, KIF26A, CCDC14, DIS3L, NCKIPSD, KLHL27,
EHBP1, SPP1, STK36, ZRANB3, USP14, SPATA2, PPM1M, CCDC93, DUSP3, EIF3A, CBR1, ZGRF1, IRS1, WDR1, COL3A1, DRC8, PIGS, HAS3, ZNF334, WWC3, BTBD10, SLC12A9, PMS2, SEPTIN5, NEMP1,
COL8A2, FBXO8, ASH1L, CRKL, ARL16, HP1BP3, AGRN, GMPS, ITPA, CORO7-PAM16, SBNO2, MEGF9, CCDC180, BRIP1, STX18, KAT6B, ZNF714, EEFSEC, LAMA1, AGTPBP1, PAQR6, FKTN, TTC22, MDN1, SLC8A1,
EFNA3, RAP2C, RIOK3, CIAO1, REPS1, SMARCA4, HACD2, SNRNP48, DAPK3, CTDP1, HIVEP1, C1orf198, ZBTB35, PDE3A, FHOD3, SUGCT, CDH10, TMEM70, FADS1, KCNV1, WDR4, AHCYL1, CHD6, SYNJ1, NETO2,
RAPGEF2, VMA22, UBA5, THOP1, KIFAP3, OXCT1, NAXD, PUM2, SNX10, PRPF6, KCNC3, KATNBL1, ADAM17, TP53, ZNF106, ASXL1, KLHL17, FUT8, REEP1, SIPA1L2, STK25, CTNND1, ZNF516, MGAT1, ABHD16B,
KCNC4, ELFN1, PHF19, CRYBG2, ADAMTS18, AP1B1, SNRNP200, BTRC, EYA4, FOXP2, PDE4B, DOT1L, PPP3CA, SPART, RIC1, TIAM1, PCDH10, EIF4G1, ANKS1B, ANK1, MYOF, TAF5L, DYRK1B, NAA15, RNF40,
ANKRD11, ZNF592, FLCN, NCKAP5L, AKAP12, PCDHB14, ZNF326, ZKSCAN7, AEBP2, KMT2D, FOXK1, AMOTL1, TMC5, ZNF518B, PTGFRN, IFRD1, FBN1, OGFR, KCNK2, CCM2L, GPC3, LMBRD1, GPC4, ZMYND8, HUWE1,
SUPT16H, PPP1R16A, STAMBP, PNRC1, SIX5, NTSR1, SKIC3, ALMS1, PPP2R3A, KLHL15, ACACB, KEAP1, OBSCN, MAVS, SRP54, FLAD1, ZNF57, NCAPH, ZNF598

Set: NCI-H23
